Disease: autosomal recessive congenital ichthyosis 10
Species: Rattus norvegicus
Database: Rat Genome Database disease ontology annotations
Description: An autosomal recessive congenital ichthyosis characterized by generalized ichthyosis, moderade erythroderma, palmoplantar keratoderma and hypergranulosis that has material basis in homozygous mutation in the PNPLA1 gene on chromosome 6p21.
Identifier: DOID:0060719
Synonyms: ARCI10; Ichthyosis, PNPLA1-related; PNPLA1-RELATED CONDITION
Parent terms: is a autosomal recessive congenital ichthyosis
Evidence codes: ISO sequence orthology; ISS sequence or structural similarity

Genes annotated directly (1):
- Pnpla1 (patatin like domain 1, omega-hydroxyceramide transacylase): ISO from OMIM; ISO from ClinVar PMID:22246504; ISS from MouseDO
